Organism: Rattus norvegicus
Source: Gene Ontology annotations
Aspect: biological process
Evidence codes: IEA electronic annotation; ISO sequence orthology; ISS sequence or structural similarity

Genes annotated directly (2):
- Usp15 (ubiquitin specific peptidase 15): involved in, ISS; ISO
- Fam3a (FAM3 metabolism regulating signaling molecule A): involved in, IEA; ISO

GO term: negative regulation of antifungal innate immune response
Any process that stops, prevents or reduces the frequency, rate or extent of an antifungal innate immune response.
Identifier: GO:1905035
Synonyms: down regulation of antifungal innate immune response; down-regulation of antifungal innate immune response; downregulation of antifungal innate immune response
Parent terms: is a negative regulation of innate immune response; is a regulation of antifungal innate immune response
Regulates: negatively regulates antifungal innate immune response
